# posterior lateral line neuromast deposition (GO:0048922)

Organism: Danio rerio
Source: FishEnrichr library GO Biological Process GeneRIF Predicted zscore
Set type: genes predicted for the term from their co-expression with genes already linked to it

Genes (72):
adgra2 adgrg6 and2 atf6 atoh1a bmp2a cdc14aa cdh2 cdh5 crabp2a crb3a creb3l2 ednraa elovl4b fgf10b foxo4 fscn2b gas6 gatd3l gdf6a gfi1aa gna13a guca1ab.1 hes1 hmcn2
hs3st3l il6st inhbb itga8 jam3b kcng4b klf2a klf6a kremen1 macf1a mmp11a msrb3 musk myo6b myod1 ndrg1b nme2a opn1lw1 opn1lw2 opn4.1 otol1a pax2a pax6b pcsk5a pde6c
pdha1b rbm24a rbp3 rho rhol s100s six1b six3b slc17a8 slc6a9 sox5 spns2 spry4 srgap2 tbx2b tfap2a tfap2c tgfb3 vap yap1 zeb1b znf385c
